Organism: Canis lupus familiaris
Source: Gene Ontology annotations
Aspect: biological process
Evidence codes: IEA electronic annotation

Genes annotated directly: involved in, IEA (5):
PDXP VIL1 F2RL1 CFL2 PLEK

Further genes annotated to more specific terms (3):
- ACTN2 (actinin alpha 2)
- CARMIL1 (capping protein regulator and myosin 1 linker 1)
- CRACD (capping protein inhibiting regulator of actin dynamics)

GO term: positive regulation of actin filament depolymerization
Any process that activates or increases the frequency, rate or extent of actin depolymerization.
Identifier: GO:0030836
Synonyms: actin filament destabilization; positive regulation of actin depolymerization; up regulation of actin filament depolymerization; up-regulation of actin filament depolymerization; upregulation of actin filament depolymerization
Parent terms: is a regulation of actin filament depolymerization; is a positive regulation of cytoskeleton organization; is a positive regulation of protein depolymerization; is a positive regulation of supramolecular fiber organization
Regulates: positively regulates actin filament depolymerization
Child terms with annotated genes: actin filament uncapping (2); negative regulation of barbed-end actin filament capping (2)
